abnormal respiratory system morphology
Mus musculus, Mouse Genome Informatics, Mammalian Phenotype annotations of single-gene genotypes

any structural anomaly of pulmonary tissues

Identifier: MP:0002132
Synonyms: respiratory system: dysmorphology
Parent terms: is a respiratory system phenotype
Child terms with annotated genes: abnormal lung morphology (788); abnormal nose morphology (216); abnormal pharynx morphology (38); abnormal paranasal sinus morphology (5); abnormal larynx morphology (39); abnormal trachea morphology (83); abnormal respiratory system development (167); increased respiratory system tumor incidence (102); abnormal pleura morphology (2); abnormal respiratory epithelium morphology (220); decreased respiratory system tumor incidence (6); abnormal pleural cavity morphology (2); abnormal respiratory tract brush cell morphology (1)
Further genes annotated only to more specific terms: 1049

Genes whose perturbation gives this phenotype (15):
- Ift74 (intraflagellar transport 74): Ift74<b2b796Clo>/Ift74<b2b796Clo>
- Jmjd6 (jumonji domain containing 6): Jmjd6<tm1Gbf>/Jmjd6<tm1Gbf> PMID:15345036
- Hoxa3 (homeobox A3): Hoxa3<tm1Mrc>/Hoxa3<tm1Mrc> PMID:1673020
- Eda (ectodysplasin-A): Eda<Ta>/Y PMID:13103353
- Igf1 (insulin-like growth factor 1): Igf1<tm1Ts>/Igf1<tm1Ts> PMID:8276243
- Scgb1a1 (secretoglobin, family 1A, member 1): Scgb1a1<tm1Abm>/Scgb1a1<tm1Abm> PMID:11045570
- Fgf10 (fibroblast growth factor 10): Fgf10<tm1.1Sms>/Fgf10<tm1.1Sms> PMID:20171206; Fgf10<tm1Wss>/Fgf10<tm1.1Sms> PMID:20171206
- Tbx21 (T-box 21): Tbx21<tm1Glm>/Tbx21<tm1Glm> PMID:11786643; Tbx21<tm1Glm>/Tbx21<+> PMID:11786643
- Tcra (T cell receptor alpha chain): Tcra<tm1Mom>/Tcra<tm1Mom> PMID:16272283
- Shh (sonic hedgehog signaling molecule): Shh<tm3(cre)Chg>/Shh<tm3(cre)Chg> PMID:20400693
- Prdx6 (peroxiredoxin 6): Prdx6<tm1Pgn>/Prdx6<tm1Pgn> PMID:12732627
- Rag1 (recombination activating 1): Rag1<tm1Mom>/Rag1<tm1Mom> PMID:16272283
- Dync2h1 (dynein cytoplasmic 2 heavy chain 1): Dync2h1<b2b414Clo>/Dync2h1<b2b414Clo>
- Dsg3 (desmoglein 3): Dsg3<sqk>/Dsg3<sqk> PMID:25542773
- Tlr4 (toll-like receptor 4): Tlr4<Lps-d>/Tlr4<Lps-d> PMID:17053835; Tlr4<tm1Aki>/Tlr4<tm1Aki> PMID:17053835
